TUFM (Homo sapiens): relations recorded in curated interaction databases

TUFM interacts with AAR2 (BioGRID) [PMID 28515276]; AARS2 (BioGRID) [PMID 32877691]; ABCB7 (BioGRID) [PMID 32877691]; ACAD9 (BioGRID) [PMID 32877691]; ACAT1 (BioGRID) [PMID 32877691]; ACE2 (BioGRID) [PMID 36057605]; ACOT1 (BioGRID) [PMID 32877691]; ACOT2 (BioGRID) [PMID 32877691]; ADGRF2P (IntAct/BioGRID) [PMID 30021884]; ADRB2 (BioGRID) [PMID 23798571]; AFG3L2 (BioGRID) [PMID 32877691]; AGO4 (IntAct/BioGRID) [PMID 19167051]; AGPS (BioGRID) [PMID 31536960]; AGR2 (BioGRID) [PMID 30575818]; AHCY (IntAct) [PMID 28877994]; AIFM1 (IntAct/BioGRID) [PMID 27218139, 29568061]; AIMP1 (BioGRID) [PMID 35831314]; AIMP2 (BioGRID) [PMID 35546148]; AK2 (BioGRID) [PMID 22939629]; AK4 (BioGRID) [PMID 32877691]; ALAS1 (BioGRID) [PMID 32877691]; ALDH1B1 (BioGRID) [PMID 35831314]; ALDH2 (BioGRID) [PMID 32877691]; ALDH4A1 (BioGRID) [PMID 32877691]; AMBRA1 (BioGRID) [PMID 30166453].
TUFM interacts with ANGEL2 (BioGRID) [PMID 32877691]; ANKRD55 (BioGRID) [PMID 31620119]; ANLN (BioGRID) [PMID 31586073]; AP1G1 (BioGRID) [PMID 35831314]; APOE (BioGRID) [PMID 31536960]; APP (IntAct/BioGRID) [PMID 30664241, 31536960]; ARAF (BioGRID) [PMID 29777862]; ARF1 (BioGRID) [PMID 26344197]; ARHGAP24 (BioGRID) [PMID 36168627]; ARL6IP1 (IntAct/BioGRID) [PMID 25416956, 25910212, 32296183]; ARMC12 (BioGRID) [PMID 30026490]; ARMC5 (BioGRID) [PMID 35687106]; ARMC8 (BioGRID) [PMID 29911972]; ASB10 (BioGRID) [PMID 24337577]; ASB12 (BioGRID) [PMID 24337577]; ASB14 (BioGRID) [PMID 24337577]; ASB17 (BioGRID) [PMID 24337577]; ASL (BioGRID) [PMID 22863883]; ASPH (IntAct/BioGRID) [PMID 31536960, 32296183]; ASXL1 (BioGRID) [PMID 36180891]; ASXL2 (BioGRID) [PMID 36180891]; ASXL3 (BioGRID) [PMID 36180891]; ATAD3A (IntAct/BioGRID) [PMID 22453275, 32877691]; ATAD3B (BioGRID) [PMID 32877691]; ATF1 (BioGRID) [PMID 25192599].
TUFM interacts with ATG16L1 (BioGRID) [PMID 30196744]; ATOH1 (BioGRID) [PMID 27542412]; ATP5F1A (IntAct) [PMID 24983503]; ATP5F1B (IntAct/BioGRID) [PMID 24983503, 31536960, 32877691]; ATP5F1D (BioGRID) [PMID 32877691]; ATP5IF1 (BioGRID) [PMID 32877691]; ATP5MF-PTCD1 (BioGRID) [PMID 32877691]; ATP5PB (BioGRID) [PMID 32877691]; ATP5PD (BioGRID) [PMID 32877691]; ATP5PF (BioGRID) [PMID 32877691]; ATP5PO (BioGRID) [PMID 32877691]; ATP6V1A (HPRD) [PMID 11741979]; ATPAF1 (BioGRID) [PMID 32877691]; AURKB (BioGRID) [PMID 31586073]; B3GNT7 (IntAct/BioGRID) [PMID 30021884]; BAG1 (BioGRID) [PMID 34428256]; BAG5 (BioGRID) [PMID 32850835]; BAGE2 (BioGRID) [PMID 33961781]; BANF1 (BioGRID) [PMID 19759913]; BAP1 (BioGRID) [PMID 35446349]; BCKDHA (BioGRID) [PMID 31536960]; BCL2L14 (IntAct/BioGRID) [PMID 30833792]; BCS1L (BioGRID) [PMID 32877691]; BECN1 (BioGRID) [PMID 26876213]; BGLT3 (BioGRID) [PMID 32347575].
TUFM interacts with BIRC3 (BioGRID) [PMID 30948266]; BMI1 (IntAct/BioGRID) [PMID 24457600, 34316702]; BMPR1A (BioGRID) [PMID 27684187]; BRD4 (BioGRID) [PMID 31239290, 32416067]; BRD7 (BioGRID) [PMID 30940648]; BRD9 (BioGRID) [PMID 31753913]; BTF3 (BioGRID) [PMID 33644029]; C1QBP (BioGRID) [PMID 22904065]; C9orf78 (BioGRID) [PMID 35241646]; CAMK1D (BioGRID) [PMID 22863883]; CANX (BioGRID) [PMID 26344197]; CAP1 (BioGRID) [PMID 35831314]; CAPN1 (BioGRID) [PMID 35831314]; CAPN2 (BioGRID) [PMID 22863883]; CARS2 (BioGRID) [PMID 32877691]; CAVIN3 (BioGRID) [PMID 22939629]; CCDC8 (BioGRID) [PMID 24711643]; CCNA1 (IntAct) [PMID 17353931]; CCNF (BioGRID) [PMID 33729478, 36114006]; CCNL2 (IntAct/BioGRID) [PMID 30021884]; CD81 (BioGRID) [PMID 23463506]; CDK2 (BioGRID) [PMID 21319273]; CFLAR (IntAct) [PMID 17353931]; CFTR (IntAct) [PMID 29924966, 36012204]; CHMP2A (BioGRID) [PMID 35831314].
TUFM interacts with CHMP4B (BioGRID) [PMID 31586073]; CHMP4C (BioGRID) [PMID 31586073]; CHMP7 (BioGRID) [PMID 26344197]; CIC (BioGRID) [PMID 29844126]; CIT (BioGRID) [PMID 31586073]; CLEC4D (BioGRID) [PMID 34709727]; CLPP (BioGRID) [PMID 32877691]; CLPX (BioGRID) [PMID 32877691]; CLTC (BioGRID) [PMID 26344197]; CLU (BioGRID) [PMID 22863883]; CMTM5 (IntAct/BioGRID) [PMID 25416956, 25910212, 32296183]; CNR2 (IntAct/BioGRID) [PMID 31616248]; COA3 (BioGRID) [PMID 23362268]; COP1 (BioGRID) [PMID 37689310]; COPE (BioGRID) [PMID 27684187]; COPS5 (IntAct/BioGRID) [PMID 21145461]; CORO1C (BioGRID) [PMID 31536960]; COX4I1 (BioGRID) [PMID 32877691]; COX5A (BioGRID) [PMID 32877691]; CRY2 (BioGRID) [PMID 25756610]; CRYZ (BioGRID) [PMID 32877691]; CS (BioGRID) [PMID 32877691]; CTCF (BioGRID) [PMID 30459231]; CTSL (BioGRID) [PMID 34709727]; CTTN (IntAct) [PMID 28877994].
TUFM interacts with CUL2 (IntAct/BioGRID) [PMID 21145461]; CUL3 (IntAct/BioGRID) [PMID 21145461, 35563538, 35831314]; CUL4B (IntAct/BioGRID) [PMID 21145461]; CUL5 (IntAct/BioGRID) [PMID 21145461]; CUL7 (BioGRID) [PMID 24711643]; CYC1 (BioGRID) [PMID 31536960]; CYLD (BioGRID) [PMID 27591049]; DAP3 (BioGRID) [PMID 32877691]; DBT (BioGRID) [PMID 32877691]; DCPS (BioGRID) [PMID 22863883, 29478914]; DDOST (BioGRID) [PMID 26344197]; DDRGK1 (BioGRID) [PMID 32807901]; DDX39B (BioGRID) [PMID 27684187]; DDX6 (BioGRID) [PMID 35831314]; DEFA5 (IntAct/BioGRID) [PMID 28514442, 33961781]; DGAT2L6 (IntAct/BioGRID) [PMID 32296183]; DHX15 (BioGRID) [PMID 35831314]; DHX30 (BioGRID) [PMID 32877691]; DKKL1 (IntAct/BioGRID) [PMID 28514442, 33961781]; DLAT (BioGRID) [PMID 32877691]; DLST (BioGRID) [PMID 32877691]; DNAH12 (BioGRID) [PMID 24337577]; DPCD (BioGRID) [PMID 32877691]; DSP (BioGRID) [PMID 35831314]; DTX3 (BioGRID) [PMID 33403043].
TUFM interacts with DUSP3 (IntAct/BioGRID) [PMID 30021884]; DVL2 (BioGRID) [PMID 36398662]; DYRK2 (IntAct) [PMID 32707033]; EARS2 (BioGRID) [PMID 32877691]; ECHS1 (BioGRID) [PMID 32877691]; ECI2 (BioGRID) [PMID 32877691]; ECSIT (BioGRID) [PMID 32877691]; ECT2 (BioGRID) [PMID 31586073]; EEF2 (BioGRID) [PMID 31536960]; EFTUD2 (BioGRID) [PMID 28515276]; EGFR (IntAct/BioGRID) [PMID 24189400, 28065597]; EGLN3 (BioGRID) [PMID 26972000]; EIF3H (BioGRID) [PMID 32269044]; EIF6 (IntAct) [PMID 17353931]; ELAC2 (BioGRID) [PMID 32877691]; EMC2 (BioGRID) [PMID 31536960]; ENG (BioGRID) [PMID 22939629]; EP300 (BioGRID) [PMID 33742100]; EPB41 (IntAct) [PMID 17353931]; ERAL1 (BioGRID) [PMID 32877691]; ERBB2 (IntAct) [PMID 24189400]; ERBB3 (IntAct/BioGRID) [PMID 24189400]; ERO1A (BioGRID) [PMID 35831314]; ESR1 (IntAct/BioGRID) [PMID 31527615]; ESRRB (BioGRID) [PMID 24189400].
TUFM interacts with ETFA (BioGRID) [PMID 32877691]; ETFB (BioGRID) [PMID 32877691]; EXOSC6 (BioGRID) [PMID 15231747]; EZH2 (BioGRID) [PMID 36517590]; FAF1 (BioGRID) [PMID 28443643]; FAM9B (IntAct/BioGRID) [PMID 25416956, 25910212, 31515488]; FANCD2 (BioGRID) [PMID 31180492]; FASTKD2 (BioGRID) [PMID 32877691]; FASTKD3 (IntAct) [PMID 20869947]; FASTKD5 (BioGRID) [PMID 32877691]; FBP1 (BioGRID) [PMID 32041737]; FBXO42 (BioGRID) [PMID 36129980]; FBXO43 (BioGRID) [PMID 34645483]; FBXO6 (BioGRID) [PMID 22268729]; FBXW7 (BioGRID) [PMID 33658012]; FDPS (BioGRID) [PMID 35831314]; FECH (BioGRID) [PMID 32877691]; FGD5 (BioGRID) [PMID 33762435]; FLAD1 (BioGRID) [PMID 32877691]; FLOT1 (IntAct) [PMID 24983503]; FLOT2 (IntAct) [PMID 24983503]; FMC1 (BioGRID) [PMID 32877691]; FMNL1 (BioGRID) [PMID 23182705]; FN1 (BioGRID) [PMID 19738201]; FNDC3A (BioGRID) [PMID 32963011].
TUFM interacts with FOLR1 (BioGRID) [PMID 34185411]; FUNDC1 (IntAct/BioGRID) [PMID 25416956, 25910212]; FUS (BioGRID) [PMID 25192599]; FZR1 (BioGRID) [PMID 33306668]; G3BP1 (BioGRID) [PMID 26777405]; GAB1 (IntAct/BioGRID) [PMID 28514442, 33961781]; GABARAP (IntAct) [PMID 20562859]; GABARAPL2 (IntAct) [PMID 20562859]; GADD45GIP1 (BioGRID) [PMID 32877691]; GAPDH (BioGRID) [PMID 22863883]; GARS1 (BioGRID) [PMID 32877691]; GATA4 (BioGRID) [PMID 35182466]; GATB (BioGRID) [PMID 32877691]; GATC (BioGRID) [PMID 32877691]; GFM1 (BioGRID) [PMID 26344197, 32877691]; GFM2 (IntAct/BioGRID) [PMID 28514442, 33961781]; GLS (BioGRID) [PMID 32877691]; GLUD1 (BioGRID) [PMID 32877691]; GNB2 (BioGRID) [PMID 37689310]; GRB2 (IntAct) [PMID 12577067]; GRK5 (BioGRID) [PMID 22952844]; GRPEL1 (BioGRID) [PMID 32877691]; GRSF1 (BioGRID) [PMID 32877691]; GSK3A (BioGRID) [PMID 27684187]; GSTM3 (BioGRID) [PMID 35831314].
TUFM interacts with GTF2I (BioGRID) [PMID 35831314]; GTF3C4 (BioGRID) [PMID 22863883]; GTPBP10 (BioGRID) [PMID 32877691]; GTPBP3 (BioGRID) [PMID 32877691]; GTPBP6 (BioGRID) [PMID 32877691]; GUF1 (BioGRID) [PMID 32877691]; H1-4 (BioGRID) [PMID 35831314]; HADH (BioGRID) [PMID 32877691]; HADHA (BioGRID) [PMID 32877691]; HARS2 (BioGRID) [PMID 32877691]; HCFC1 (BioGRID) [PMID 35831314]; HDAC5 (BioGRID) [PMID 21081666]; HDAC6 (BioGRID) [PMID 35676659]; HEXB (BioGRID) [PMID 22863883]; HIF1A (BioGRID) [PMID 27320910]; HINT2 (BioGRID) [PMID 32877691]; HIP1R (BioGRID) [PMID 26344197]; HK1 (BioGRID) [PMID 22863883]; HLA-B (IntAct) [PMID 17353931]; HLA-C (IntAct) [PMID 17353931]; HMBOX1 (IntAct/BioGRID) [PMID 32296183]; HMOX2 (BioGRID) [PMID 31536960]; HNRNPAB (BioGRID) [PMID 32877691]; HNRNPDL (BioGRID) [PMID 32877691]; HNRNPL (BioGRID) [PMID 26344197, 32877691].
TUFM interacts with HNRNPR (BioGRID) [PMID 32877691]; HNRNPUL1 (BioGRID) [PMID 32877691]; HSD17B10 (BioGRID) [PMID 32877691]; HSDL2 (BioGRID) [PMID 32877691]; HSF1 (BioGRID) [PMID 36339263]; HSP90AA1 (BioGRID) [PMID 22939629]; HSP90AB1 (BioGRID) [PMID 35831314]; HSP90B1 (BioGRID) [PMID 32877691]; HSPA1A (BioGRID) [PMID 35831314]; HSPA1B (BioGRID) [PMID 35831314]; HSPA2 (BioGRID) [PMID 35831314]; HSPA7 (BioGRID) [PMID 35831314]; HSPA8 (BioGRID) [PMID 27684187, 32687490, 35831314]; HSPA9 (IntAct) [PMID 24983503]; HSPD1 (IntAct/BioGRID) [PMID 24983503, 35831314]; HSPE1 (BioGRID) [PMID 32877691]; HUWE1 (BioGRID) [PMID 25147182]; IARS2 (BioGRID) [PMID 22939629, 32877691]; IBA57 (BioGRID) [PMID 32877691]; IL12RB1 (BioGRID) [PMID 33961781]; ILF3 (BioGRID) [PMID 35831314]; INS (BioGRID) [PMID 32457219]; IPO9 (BioGRID) [PMID 22863883]; IRF2 (IntAct/BioGRID) [PMID 30833792]; JUN (IntAct) [PMID 25609649].
TUFM interacts with KAT6A (BioGRID) [PMID 36180891]; KDF1 (BioGRID) [PMID 32239614]; KGD4 (BioGRID) [PMID 32877691]; KIF14 (BioGRID) [PMID 31586073]; KIF20A (BioGRID) [PMID 31586073]; KIF23 (BioGRID) [PMID 31586073]; KLK5 (BioGRID) [PMID 33961781]; KPNA5 (IntAct) [PMID 25158218]; KRT18 (BioGRID) [PMID 35831314]; L1TD1 (IntAct) [PMID 25702638]; LACTB (BioGRID) [PMID 31536960]; LARS2 (BioGRID) [PMID 32877691]; LETM1 (BioGRID) [PMID 32877691]; LGALS9 (BioGRID) [PMID 31995728]; LIN28A (IntAct) [PMID 34816099]; LINC01554 (BioGRID) [PMID 30809309]; LMAN1 (BioGRID) [PMID 26344197]; LMBR1L (BioGRID) [PMID 31073040]; LRPPRC (BioGRID) [PMID 32877691]; LRRC31 (BioGRID) [PMID 33005030]; LRRC59 (BioGRID) [PMID 31536960]; LRRK2 (IntAct) [PMID 24725412, 31046837]; LYRM4 (BioGRID) [PMID 32877691]; MACF1 (BioGRID) [PMID 35831314]; MAP1B (BioGRID) [PMID 35777956].
TUFM interacts with MAP1LC3A (IntAct) [PMID 20562859]; MAP1LC3B (IntAct) [PMID 20562859]; MAP3K7 (IntAct/BioGRID) [PMID 32707033]; MAPT (IntAct) [PMID 32812023, 35063084]; MAT2A (BioGRID) [PMID 35831314]; MCC (IntAct) [PMID 17353931]; MCCC1 (IntAct/BioGRID) [PMID 28514442, 33961781]; MCM2 (BioGRID) [PMID 25963833]; MDH2 (BioGRID) [PMID 32877691]; MECOM (BioGRID) [PMID 30462309]; MEPCE (BioGRID) [PMID 29845934]; METTL14 (IntAct/BioGRID) [PMID 29507755]; METTL15 (BioGRID) [PMID 32877691]; METTL3 (IntAct/BioGRID) [PMID 29507755]; MGME1 (BioGRID) [PMID 32877691]; MMAB (BioGRID) [PMID 32877691]; MRM3 (BioGRID) [PMID 32877691]; MRPL1 (BioGRID) [PMID 22939629, 32877691]; MRPL10 (BioGRID) [PMID 32877691]; MRPL11 (BioGRID) [PMID 22939629]; MRPL12 (BioGRID) [PMID 32877691]; MRPL13 (BioGRID) [PMID 32877691]; MRPL14 (BioGRID) [PMID 22939629, 32877691]; MRPL15 (BioGRID) [PMID 32877691]; MRPL16 (BioGRID) [PMID 32877691].
TUFM interacts with MRPL17 (BioGRID) [PMID 22939629, 32877691]; MRPL18 (BioGRID) [PMID 26344197, 32877691]; MRPL19 (BioGRID) [PMID 32877691]; MRPL2 (BioGRID) [PMID 22939629, 26344197, 32877691]; MRPL20 (BioGRID) [PMID 32877691]; MRPL21 (BioGRID) [PMID 32877691]; MRPL22 (BioGRID) [PMID 22939629, 26344197, 32877691]; MRPL23 (BioGRID) [PMID 22939629, 32877691]; MRPL24 (BioGRID) [PMID 22939629, 26344197, 32877691]; MRPL27 (BioGRID) [PMID 32877691]; MRPL28 (BioGRID) [PMID 32877691]; MRPL3 (BioGRID) [PMID 26344197, 32877691]; MRPL30 (BioGRID) [PMID 32877691]; MRPL37 (BioGRID) [PMID 32877691]; MRPL38 (BioGRID) [PMID 32877691]; MRPL39 (BioGRID) [PMID 32877691]; MRPL4 (BioGRID) [PMID 22939629, 32877691]; MRPL40 (BioGRID) [PMID 32877691]; MRPL41 (BioGRID) [PMID 32877691]; MRPL42 (BioGRID) [PMID 32877691]; MRPL43 (BioGRID) [PMID 32877691]; MRPL44 (BioGRID) [PMID 32877691]; MRPL45 (BioGRID) [PMID 32877691]; MRPL46 (BioGRID) [PMID 32877691]; MRPL47 (BioGRID) [PMID 32877691].
TUFM interacts with MRPL48 (BioGRID) [PMID 32877691]; MRPL49 (BioGRID) [PMID 32877691]; MRPL50 (BioGRID) [PMID 32877691]; MRPL51 (BioGRID) [PMID 32877691]; MRPL52 (BioGRID) [PMID 32877691]; MRPL53 (BioGRID) [PMID 32877691]; MRPL58 (IntAct/BioGRID) [PMID 20186120, 32877691]; MRPL9 (BioGRID) [PMID 32877691]; MRPS10 (BioGRID) [PMID 22939629, 32877691]; MRPS11 (BioGRID) [PMID 32877691]; MRPS14 (BioGRID) [PMID 22939629, 32877691]; MRPS16 (BioGRID) [PMID 32877691]; MRPS17 (BioGRID) [PMID 32877691]; MRPS18A (BioGRID) [PMID 32877691]; MRPS18B (BioGRID) [PMID 32877691]; MRPS18C (BioGRID) [PMID 32877691]; MRPS2 (BioGRID) [PMID 32877691]; MRPS22 (BioGRID) [PMID 32877691]; MRPS23 (BioGRID) [PMID 32877691]; MRPS24 (BioGRID) [PMID 32877691]; MRPS25 (BioGRID) [PMID 32877691]; MRPS26 (BioGRID) [PMID 32877691]; MRPS27 (BioGRID) [PMID 32877691]; MRPS28 (BioGRID) [PMID 32877691]; MRPS30 (BioGRID) [PMID 32877691].
TUFM interacts with MRPS31 (BioGRID) [PMID 32877691]; MRPS33 (BioGRID) [PMID 32877691]; MRPS34 (BioGRID) [PMID 32877691]; MRPS35 (BioGRID) [PMID 32877691]; MRPS5 (BioGRID) [PMID 22939629, 32877691]; MRPS6 (BioGRID) [PMID 32877691]; MRPS7 (BioGRID) [PMID 22939629, 26344197, 32877691]; MRPS9 (BioGRID) [PMID 32877691]; MTA2 (IntAct/BioGRID) [PMID 31980649]; MTDH (BioGRID) [PMID 22199357]; MTERF3 (BioGRID) [PMID 32877691]; MTG2 (BioGRID) [PMID 32877691]; MTHFD2 (BioGRID) [PMID 32877691]; MTIF2 (IntAct/BioGRID) [PMID 28514442, 32877691, 33961781]; MTIF3 (IntAct/BioGRID) [PMID 32296183]; MTNAP1 (BioGRID) [PMID 32877691]; MUC20 (IntAct/BioGRID) [PMID 28514442, 33961781]; MYC (IntAct/BioGRID) [PMID 21150319, 29467282, 36424410]; MYCN (BioGRID) [PMID 35013218]; MYH9 (HPRD) [PMID 12577067]; MYLK4 (IntAct/BioGRID) [PMID 32707033]; MYO5C (IntAct/BioGRID) [PMID 30021884]; MYO6 (BioGRID) [PMID 35831314]; NACA2 (BioGRID) [PMID 22939629]; NAE1 (BioGRID) [PMID 22863883].
TUFM interacts with NAPA (IntAct) [PMID 28877994]; NAPG (IntAct) [PMID 28877994]; NARS2 (BioGRID) [PMID 32877691]; NCBP3 (IntAct) [PMID 32960270]; NDN (IntAct/BioGRID) [PMID 32529326]; NDUFA12 (BioGRID) [PMID 32877691]; NDUFA2 (BioGRID) [PMID 32877691]; NDUFA5 (BioGRID) [PMID 32877691]; NDUFA6 (BioGRID) [PMID 32877691]; NDUFA7 (BioGRID) [PMID 32877691]; NDUFA8 (BioGRID) [PMID 31536960]; NDUFA9 (BioGRID) [PMID 32877691]; NDUFAF1 (BioGRID) [PMID 32877691]; NDUFAF2 (BioGRID) [PMID 32877691]; NDUFAF3 (BioGRID) [PMID 32877691]; NDUFAF4 (BioGRID) [PMID 32877691]; NDUFB10 (BioGRID) [PMID 31536960]; NDUFS1 (BioGRID) [PMID 31536960, 32877691]; NDUFS2 (BioGRID) [PMID 32877691]; NDUFS3 (BioGRID) [PMID 31536960, 32877691]; NDUFS4 (BioGRID) [PMID 32877691]; NDUFS6 (BioGRID) [PMID 32877691]; NDUFS7 (BioGRID) [PMID 31536960, 32877691]; NDUFS8 (BioGRID) [PMID 31536960, 32877691]; NDUFV1 (BioGRID) [PMID 31536960, 32877691].
TUFM interacts with NDUFV2 (BioGRID) [PMID 32877691]; NDUFV3 (BioGRID) [PMID 32877691]; NEK4 (IntAct/BioGRID) [PMID 25798074, 32707033]; NENF (BioGRID) [PMID 22939629]; NFATC1 (BioGRID) [PMID 27637333]; NFATC2 (BioGRID) [PMID 27637333]; NFKB1 (IntAct) [PMID 25609649]; NFS1 (BioGRID) [PMID 32877691]; NIPSNAP1 (BioGRID) [PMID 32877691]; NLRX1 (IntAct/BioGRID) [PMID 22749352, 28611246]; NME2 (BioGRID) [PMID 31980649]; NME4 (BioGRID) [PMID 32877691]; NNT (BioGRID) [PMID 31536960, 32877691]; NOP56 (BioGRID) [PMID 12777385]; NPM1 (BioGRID) [PMID 23402259]; NR2C2 (BioGRID) [PMID 30463901]; NR3C1 (BioGRID) [PMID 35124280]; NSFL1C (BioGRID) [PMID 22863883]; NT5C3A (IntAct/BioGRID) [PMID 30833792]; NT5DC2 (BioGRID) [PMID 32877691]; NTRK1 (BioGRID) [PMID 25921289]; NUBP2 (BioGRID) [PMID 35831314]; NUDT19 (BioGRID) [PMID 32877691]; NUP35 (BioGRID) [PMID 32344865]; OBSL1 (BioGRID) [PMID 24711643].
TUFM interacts with OGDH (BioGRID) [PMID 32877691]; OGT (BioGRID) [PMID 32994395]; OTUB1 (IntAct) [PMID 26752685]; P4HA1 (BioGRID) [PMID 31536960]; PABPC1 (BioGRID) [PMID 35831314]; PAFAH1B1 (BioGRID) [PMID 37689310]; PAFAH1B2 (BioGRID) [PMID 22863883]; PAGE4 (BioGRID) [PMID 32698014]; PAK4 (IntAct) [PMID 29100370]; PAM16 (BioGRID) [PMID 32877691]; PAN2 (BioGRID) [PMID 23398456]; PC (BioGRID) [PMID 22939629]; PCAT1 (BioGRID) [PMID 31903119]; PCBP1 (BioGRID) [PMID 27684187, 35102251]; PDE12 (BioGRID) [PMID 32877691]; PDHA1 (BioGRID) [PMID 32877691]; PDHB (BioGRID) [PMID 32877691]; PDHX (BioGRID) [PMID 32877691]; PDIA4 (BioGRID) [PMID 22863883, 32877691]; PDK3 (BioGRID) [PMID 32877691]; PDPR (BioGRID) [PMID 32877691]; PHB1 (IntAct/BioGRID) [PMID 24983503, 27025967]; PHB2 (BioGRID) [PMID 22939629]; PHF19 (IntAct/BioGRID) [PMID 27705803]; PHGDH (IntAct) [PMID 28877994].
TUFM interacts with PIGR (BioGRID) [PMID 34638806]; PINK1 (BioGRID) [PMID 31300519]; PLAA (BioGRID) [PMID 22863883]; PLEKHA4 (BioGRID) [PMID 31091453]; PLEKHA7 (IntAct) [PMID 28877994]; PLK1 (BioGRID) [PMID 26291670]; PLPBP (BioGRID) [PMID 22863883]; PLS3 (BioGRID) [PMID 35831314]; PMPCA (BioGRID) [PMID 32877691]; PNPLA8 (BioGRID) [PMID 32877691]; PNPT1 (BioGRID) [PMID 32877691]; POGLUT3 (IntAct/BioGRID) [PMID 30021884]; POLDIP2 (BioGRID) [PMID 32877691]; POLG (BioGRID) [PMID 32877691]; POLR3A (BioGRID) [PMID 26344197]; POLRMT (BioGRID) [PMID 32877691]; POR (BioGRID) [PMID 31536960]; PPA1 (BioGRID) [PMID 35831314]; PPA2 (BioGRID) [PMID 32877691]; PPARG (BioGRID) [PMID 30699358]; PPEF1 (IntAct/BioGRID) [PMID 28330616]; PPIF (BioGRID) [PMID 32877691]; PPP1R2 (BioGRID) [PMID 22863883]; PPP2R2B (IntAct/BioGRID) [PMID 19156129]; PPP2R2C (IntAct/BioGRID) [PMID 28330616].
TUFM interacts with PPP5C (BioGRID) [PMID 22863883]; PPP6C (BioGRID) [PMID 27684187]; PPT2 (BioGRID) [PMID 22939629]; PRC1 (BioGRID) [PMID 31586073]; PRDM16 (BioGRID) [PMID 30462309]; PRDX3 (BioGRID) [PMID 32877691, 35831314]; PREPL (BioGRID) [PMID 32877691, 33961781]; PRKAR1A (BioGRID) [PMID 35831314]; PRKCZ (IntAct/BioGRID) [PMID 32707033]; PRKN (IntAct/BioGRID) [PMID 24244333, 25959826, 32929329, 35256949, 35509820]; PRMT1 (BioGRID) [PMID 34728620]; PRX (IntAct/BioGRID) [PMID 30021884]; PTBP1 (BioGRID) [PMID 26344197]; PTCD3 (BioGRID) [PMID 32877691]; PTEN (BioGRID) [PMID 26561776, 31685992]; PTPRK (IntAct/BioGRID) [PMID 28514442, 33961781]; PUS1 (IntAct/BioGRID) [PMID 28514442, 32877691]; PYCR2 (BioGRID) [PMID 32877691]; QRSL1 (BioGRID) [PMID 32877691]; RAB1A (BioGRID) [PMID 35831314]; RAB33A (BioGRID) [PMID 33961781]; RAB5B (BioGRID) [PMID 26344197]; RABL2B (IntAct/BioGRID) [PMID 30021884]; RAF1 (BioGRID) [PMID 36244648]; RAN (BioGRID) [PMID 35831314].
TUFM interacts with RARA (BioGRID) [PMID 23402259]; RARS2 (BioGRID) [PMID 32877691]; RBM39 (BioGRID) [PMID 28302793]; RBMX (BioGRID) [PMID 32877691]; RBX1 (BioGRID) [PMID 30349055, 35831314]; RCN2 (BioGRID) [PMID 31536960]; RDX (BioGRID) [PMID 35831314]; RECQL4 (BioGRID) [PMID 29229926]; REST (BioGRID) [PMID 27976729]; REV1 (IntAct/BioGRID) [PMID 30021884]; RHBDD1 (BioGRID) [PMID 26300397]; RHBDD2 (IntAct/BioGRID) [PMID 32296183]; RIOK1 (BioGRID) [PMID 21081503]; RIPK4 (IntAct/BioGRID) [PMID 32707033]; RNF113A (BioGRID) [PMID 35819319]; RNF123 (BioGRID) [PMID 29676528]; RNF2 (BioGRID) [PMID 24457600]; RNF4 (BioGRID) [PMID 29180619]; RNH1 (IntAct) [PMID 21276451]; RPL11 (BioGRID) [PMID 22939629]; RPL12 (BioGRID) [PMID 22939629]; RPL14 (BioGRID) [PMID 22939629]; RPL15 (BioGRID) [PMID 22939629]; RPL17 (BioGRID) [PMID 22939629]; RPL19 (BioGRID) [PMID 22939629].
TUFM interacts with RPL23 (BioGRID) [PMID 22939629]; RPL23A (BioGRID) [PMID 22939629]; RPL3 (BioGRID) [PMID 22939629]; RPL31 (BioGRID) [PMID 22939629]; RPL32 (BioGRID) [PMID 22939629]; RPL37A (BioGRID) [PMID 22939629]; RPL6 (BioGRID) [PMID 22939629]; RPL7 (BioGRID) [PMID 22939629]; RPL8 (BioGRID) [PMID 22939629]; RPL9 (BioGRID) [PMID 22939629]; RPL9P7 (BioGRID) [PMID 22939629]; RPL9P8 (BioGRID) [PMID 22939629]; RPN1 (IntAct/BioGRID) [PMID 26344197, 28877994]; RPRD1B (IntAct) [PMID 28877994]; RPS11 (BioGRID) [PMID 22939629]; RPS13 (BioGRID) [PMID 22939629]; RPS15A (BioGRID) [PMID 22939629]; RPS16 (BioGRID) [PMID 22939629]; RPS2 (BioGRID) [PMID 22939629]; RPS20 (BioGRID) [PMID 22939629, 26344197]; RPS23 (BioGRID) [PMID 22939629, 26344197]; RPS24 (BioGRID) [PMID 22939629]; RPS26 (BioGRID) [PMID 22939629]; RPS3 (BioGRID) [PMID 22939629]; RPS5 (BioGRID) [PMID 22939629, 26344197].
TUFM interacts with RPS6 (BioGRID) [PMID 22939629]; RPS6KB2 (BioGRID) [PMID 25324306]; RPS8 (BioGRID) [PMID 22939629]; RPSA (IntAct) [PMID 28877994]; RPTOR (BioGRID) [PMID 25940091]; RRBP1 (IntAct) [PMID 28877994]; RRP1B (IntAct) [PMID 20926688]; RSPRY1 (IntAct) [PMID 28877994]; RUFY1 (BioGRID) [PMID 36282215]; SAFB (IntAct) [PMID 28877994]; SARS2 (BioGRID) [PMID 22939629]; SCPEP1 (BioGRID) [PMID 35831314]; SDC4 (IntAct) [PMID 28877994]; SDHA (IntAct) [PMID 24983503]; SDHB (IntAct/BioGRID) [PMID 24983503, 32877691]; SDHC (IntAct) [PMID 24983503]; SDHD (IntAct) [PMID 24983503]; SEC13 (IntAct) [PMID 28877994]; SEC23A (IntAct) [PMID 28877994]; SEC23B (IntAct) [PMID 28877994]; SEC24C (IntAct) [PMID 28877994]; SEH1L (IntAct) [PMID 28877994]; SEMA7A (IntAct) [PMID 28877994]; SEPHS1 (IntAct/BioGRID) [PMID 26344197, 28877994]; SEPTIN2 (IntAct) [PMID 28877994].
TUFM interacts with SEPTIN7 (IntAct) [PMID 28877994]; SERPINH1 (IntAct) [PMID 28877994]; SET (IntAct) [PMID 28877994]; SETD1A (IntAct) [PMID 28877994]; SF1 (IntAct) [PMID 28877994]; SFPQ (IntAct) [PMID 28877994]; SFXN3 (BioGRID) [PMID 22939629]; SGF29 (IntAct) [PMID 28877994]; SGK1 (IntAct/BioGRID) [PMID 17353931]; SGTA (IntAct) [PMID 28877994]; SH3GL1 (IntAct) [PMID 28877994]; SH3GL3 (IntAct/BioGRID) [PMID 31980649]; SH3KBP1 (IntAct) [PMID 28877994]; SHKBP1 (IntAct) [PMID 28877994]; SHMT2 (BioGRID) [PMID 32877691]; SHOC2 (IntAct/BioGRID) [PMID 31980649]; SINHCAF (BioGRID) [PMID 22865885]; SIPA1L3 (IntAct) [PMID 28877994]; SIRT2 (BioGRID) [PMID 35066290]; SIRT4 (IntAct) [PMID 25525879]; SIRT7 (BioGRID) [PMID 22586326]; SKI (BioGRID) [PMID 25670202]; SLBP (IntAct) [PMID 28877994]; SLC25A24 (BioGRID) [PMID 31536960]; SLC25A3 (BioGRID) [PMID 26344197].
TUFM interacts with SLC25A5 (IntAct) [PMID 24983503]; SLC30A9 (BioGRID) [PMID 32877691]; SLIRP (BioGRID) [PMID 32877691]; SMARCA1 (IntAct/BioGRID) [PMID 30021884]; SMC1A (IntAct/BioGRID) [PMID 30021884]; SMN1 (IntAct) [PMID 28877994]; SMN2 (IntAct) [PMID 28877994]; SMTN (IntAct) [PMID 28877994]; SMU1 (BioGRID) [PMID 37689310]; SMURF1 (BioGRID) [PMID 23184937]; SNAI1 (BioGRID) [PMID 29331416]; SNCG (BioGRID) [PMID 22939629]; SNIP1 (BioGRID) [PMID 30404004]; SNRNP70 (IntAct) [PMID 28877994]; SNW1 (IntAct) [PMID 20467437, 28877994]; SNX9 (IntAct) [PMID 28877994]; SORBS1 (IntAct) [PMID 28877994]; SORBS2 (IntAct) [PMID 28877994]; SPHK1 (IntAct) [PMID 25216046]; SPINT1 (IntAct) [PMID 28877994]; SPOP (BioGRID) [PMID 32905556]; SPRTN (BioGRID) [PMID 23254330, 33567341]; SPTAN1 (IntAct) [PMID 28877994]; SPTBN1 (IntAct) [PMID 28877994]; SQSTM1 (IntAct) [PMID 28877994].
TUFM interacts with SRC (IntAct) [PMID 28877994]; SRRM2 (IntAct) [PMID 28877994]; SRRT (IntAct) [PMID 28877994]; SSBP1 (IntAct/BioGRID) [PMID 19759019, 22453275]; SSR1 (IntAct) [PMID 28877994]; ST8SIA4 (IntAct/BioGRID) [PMID 28514442]; STIP1 (BioGRID) [PMID 33239621]; STOML2 (IntAct/BioGRID) [PMID 28877994, 32877691]; STON2 (IntAct) [PMID 28877994]; SUCLA2 (BioGRID) [PMID 32877691]; SUPV3L1 (BioGRID) [PMID 32877691]; SUZ12 (BioGRID) [PMID 24457600]; SYNCRIP (BioGRID) [PMID 32877691]; SYP (IntAct/BioGRID) [PMID 32296183]; TACO1 (BioGRID) [PMID 32877691]; TAF7L (IntAct/BioGRID) [PMID 30021884]; TARS2 (BioGRID) [PMID 32877691]; TES (BioGRID) [PMID 28378594]; TFAM (IntAct) [PMID 22453275]; TFCP2 (BioGRID) [PMID 31501420]; TGFB1 (BioGRID) [PMID 27684187]; THEM4 (BioGRID) [PMID 32877691]; THNSL1 (BioGRID) [PMID 32877691]; TIFAB (IntAct) [PMID 32101751]; TIMM44 (BioGRID) [PMID 32877691].
TUFM interacts with TIMMDC1 (BioGRID) [PMID 32877691]; TLE2 (BioGRID) [PMID 37689310]; TMEM25 (BioGRID) [PMID 33961781]; TMEM41B (BioGRID) [PMID 30352685]; TMPRSS2 (BioGRID) [PMID 34709727]; TNF (BioGRID) [PMID 27545878]; TNFRSF10A (IntAct/BioGRID) [PMID 30833792]; TNFRSF10D (IntAct/BioGRID) [PMID 32296183]; TNFRSF1B (IntAct) [PMID 14743216]; TNIP2 (BioGRID) [PMID 27609421]; TNK2 (IntAct/BioGRID) [PMID 31980649]; TOP3B (BioGRID) [PMID 34709727]; TPT1 (IntAct) [PMID 27607350]; TRAF6 (IntAct) [PMID 17353931]; TRIM23 (BioGRID) [PMID 35844135]; TRIM28 (BioGRID) [PMID 29955894]; TRIM31 (BioGRID) [PMID 34650049]; TRIM37 (BioGRID) [PMID 33194618]; TRIM6 (BioGRID) [PMID 31992359]; TRIM67 (BioGRID) [PMID 36215168]; TRMT10C (IntAct/BioGRID) [PMID 18984158, 32877691]; TRMT5 (BioGRID) [PMID 32877691]; TRMT61B (BioGRID) [PMID 32877691]; TSFM (BioGRID) [PMID 32877691]; TSSK1B (BioGRID) [PMID 26186194].
TUFM interacts with TUBA1A (IntAct/BioGRID) [PMID 29568061]; TUBB2A (BioGRID) [PMID 22863883]; TUBB6 (BioGRID) [PMID 22863883]; TWNK (BioGRID) [PMID 32877691]; U2AF2 (BioGRID) [PMID 26641092]; UBC (BioGRID) [PMID 16196087]; UBL4A (BioGRID) [PMID 23246001]; UBQLN2 (BioGRID) [PMID 30442662]; UBXN1 (BioGRID) [PMID 22863883]; UCHL1 (BioGRID) [PMID 32606430]; UFL1 (BioGRID) [PMID 32807901]; UQCC1 (BioGRID) [PMID 32877691]; UQCRC2 (BioGRID) [PMID 26344197, 31536960]; USP5 (BioGRID) [PMID 31281542]; USP53 (BioGRID) [PMID 35654790]; VARS2 (BioGRID) [PMID 32877691]; VASH1 (IntAct/BioGRID) [PMID 30021884]; VAV1 (IntAct/BioGRID) [PMID 31980649]; VCAM1 (IntAct/BioGRID) [PMID 19738201, 22623428]; VCP (BioGRID) [PMID 31536960]; VIRMA (BioGRID) [PMID 29507755]; VWA8 (BioGRID) [PMID 32877691]; WARS1 (BioGRID) [PMID 35831314]; WDR12 (BioGRID) [PMID 26344197]; WDR5 (BioGRID) [PMID 33022573].
TUFM interacts with WDR76 (BioGRID) [PMID 31353912]; WTAP (IntAct/BioGRID) [PMID 29507755]; XIAP (BioGRID) [PMID 36243803]; XPO1 (BioGRID) [PMID 22863883, 26344197]; YAP1 (BioGRID) [PMID 31501420]; YBX1 (BioGRID) [PMID 35831314]; ZC2HC1B (IntAct/BioGRID) [PMID 30021884]; ZC3H18 (BioGRID) [PMID 29298432]; ZC3H4 (BioGRID) [PMID 32877691]; ZDHHC15 (IntAct/BioGRID) [PMID 32296183]; ZEB1 (BioGRID) [PMID 34462429]; ZMYM6 (IntAct/BioGRID) [PMID 28514442, 33961781]; ZNF598 (BioGRID) [PMID 28685749]; ZNF746 (BioGRID) [PMID 25315684]; ZRANB1 (BioGRID) [PMID 35944360]; ZSWIM7 (BioGRID) [PMID 21965664].
TUFM is in a complex with ACTA2 (CORUM) [PMID 12777385]; ACTG2 (CORUM) [PMID 12777385]; BRIX1 (CORUM) [PMID 12777385]; DDX21 (CORUM) [PMID 12777385]; DHX9 (CORUM) [PMID 12777385]; EBNA1BP2 (CORUM) [PMID 12777385]; EEF1A1 (CORUM) [PMID 12777385]; EEF2 (CORUM) [PMID 12777385]; FBL (CORUM) [PMID 12777385]; GNL3 (CORUM) [PMID 12777385]; H1-10 (CORUM) [PMID 12777385]; H1-3 (CORUM) [PMID 12777385]; H2BC14 (CORUM) [PMID 12777385]; HNRNPA1 (CORUM) [PMID 12777385]; HNRNPM (CORUM) [PMID 12777385]; HNRNPU (CORUM) [PMID 12777385]; IGF2BP1 (CORUM) [PMID 12777385]; ILF2 (CORUM) [PMID 12777385]; ILF3 (CORUM) [PMID 12777385]; LUC7L2 (CORUM) [PMID 12777385]; LYAR (CORUM) [PMID 12777385]; MYBBP1A (CORUM) [PMID 12777385]; NAP1L1 (CORUM) [PMID 12777385]; NCL (CORUM) [PMID 12777385]; NOLC1 (CORUM) [PMID 12777385].
TUFM is in a complex with NOP56 (CORUM) [PMID 12777385]; NOP58 (CORUM) [PMID 12777385]; NPM1 (CORUM) [PMID 12777385]; PWP1 (CORUM) [PMID 12777385]; RBM28 (CORUM) [PMID 12777385]; RPL10 (CORUM) [PMID 12777385]; RPL10A (CORUM) [PMID 12777385]; RPL11 (CORUM) [PMID 12777385]; RPL12 (CORUM) [PMID 12777385]; RPL13 (CORUM) [PMID 12777385]; RPL13A (CORUM) [PMID 12777385]; RPL14 (CORUM) [PMID 12777385]; RPL15 (CORUM) [PMID 12777385]; RPL17 (CORUM) [PMID 12777385]; RPL18 (CORUM) [PMID 12777385]; RPL18A (CORUM) [PMID 12777385]; RPL19 (CORUM) [PMID 12777385]; RPL21 (CORUM) [PMID 12777385]; RPL22 (CORUM) [PMID 12777385]; RPL23 (CORUM) [PMID 12777385]; RPL23A (CORUM) [PMID 12777385]; RPL24 (CORUM) [PMID 12777385]; RPL26 (CORUM) [PMID 12777385]; RPL27 (CORUM) [PMID 12777385]; RPL27A (CORUM) [PMID 12777385].
TUFM is in a complex with RPL28 (CORUM) [PMID 12777385]; RPL29 (CORUM) [PMID 12777385]; RPL3 (CORUM) [PMID 12777385]; RPL30 (CORUM) [PMID 12777385]; RPL31 (CORUM) [PMID 12777385]; RPL32 (CORUM) [PMID 12777385]; RPL35 (CORUM) [PMID 12777385]; RPL35A (CORUM) [PMID 12777385]; RPL36 (CORUM) [PMID 12777385]; RPL36A (CORUM) [PMID 12777385]; RPL37A (CORUM) [PMID 12777385]; RPL39 (CORUM) [PMID 12777385]; RPL4 (CORUM) [PMID 12777385]; RPL5 (CORUM) [PMID 12777385]; RPL6 (CORUM) [PMID 12777385]; RPL7 (CORUM) [PMID 12777385]; RPL7A (CORUM) [PMID 12777385]; RPL8 (CORUM) [PMID 12777385]; RPL9 (CORUM) [PMID 12777385]; RPL9P7 (CORUM) [PMID 12777385]; RPL9P8 (CORUM) [PMID 12777385]; RPLP0 (CORUM) [PMID 12777385]; RPLP1 (CORUM) [PMID 12777385]; RPLP2 (CORUM) [PMID 12777385]; RPS11 (CORUM) [PMID 12777385].
TUFM is in a complex with RPS12 (CORUM) [PMID 12777385]; RPS13 (CORUM) [PMID 12777385]; RPS14 (CORUM) [PMID 12777385]; RPS15 (CORUM) [PMID 12777385]; RPS15A (CORUM) [PMID 12777385]; RPS16 (CORUM) [PMID 12777385]; RPS17 (CORUM) [PMID 12777385]; RPS18 (CORUM) [PMID 12777385]; RPS2 (CORUM) [PMID 12777385]; RPS23 (CORUM) [PMID 12777385]; RPS24 (CORUM) [PMID 12777385]; RPS29 (CORUM) [PMID 12777385]; RPS3A (CORUM) [PMID 12777385]; RPS6 (CORUM) [PMID 12777385]; RPS7 (CORUM) [PMID 12777385]; RPS8 (CORUM) [PMID 12777385]; RPS9 (CORUM) [PMID 12777385]; RSL1D1 (CORUM) [PMID 12777385]; SCYL2 (CORUM) [PMID 12777385]; SLC25A5 (CORUM) [PMID 12777385]; SNU13 (CORUM) [PMID 12777385]; SRP14 (CORUM) [PMID 12777385]; SRPK1 (CORUM) [PMID 12777385]; TCOF1 (CORUM) [PMID 12777385]; TOP1 (CORUM) [PMID 12777385].
TUFM is in a complex with TUBA1A (CORUM) [PMID 12777385]; TUBB1 (CORUM) [PMID 12777385]; U2AF1 (CORUM) [PMID 12777385]; U2AF2 (CORUM) [PMID 12777385]; YBX1 (CORUM) [PMID 12777385].